Gene set: Fetal Development-L1-Thymocytes
Species: Homo sapiens
Database: Enrichr library Azimuth 2023
Set type: marker genes of a cell type
Resource: https://azimuth.hubmapconsortium.org/

Genes (9):
- CALN1 (calneuron 1)
- ARHGAP15 (Rho GTPase activating protein 15)
- SATB1 (SATB homeobox 1)
- THEMIS (thymocyte selection associated)
- TFDP2 (transcription factor Dp-2)
- IKZF2 (IKAROS family zinc finger 2)
- BCL11B (BCL11 transcription factor B)
- RUNX1 (RUNX family transcription factor 1)
- TCF7 (transcription factor 7)
